# normal DNA double-strand break formation at mating-type locus

Organism: Schizosaccharomyces pombe
Source: PomBase single-locus phenotype annotations

A DNA recombination phenotype observed in the vegetative growth phase of the life cycle in which DNA double-strand break formation is normal (i.e. indistinguishable from wild type) during gene conversion at the mating-type locus.

Genes whose perturbation gives this phenotype (11):
- cbp1 (ARS-binding protein Cbp1): cbp1delta (deletion, Other) PMID:18354497
- cdc23 (MCM-associated protein Mcm10): cdc23-M36 (amino_acid_mutation, Not assayed or wild type, Electrophoretic mobility shift assay data) PMID:30759238; cdc23-M30 (nucleotide_mutation, Not assayed or wild type, Electrophoretic mobility shift assay data) PMID:30759238
- msh2 (DNA mismatch repair protein): swi8- (unknown, Not assayed or wild type, gel electrophoresis) PMID:6587363
- msh3 (DNA mismatch repair protein): swi4- (unknown, Not assayed or wild type, gel electrophoresis) PMID:6587363
- rad16 (DNA repair endonuclease XPF): swi9- (unknown, Not assayed or wild type, gel electrophoresis) PMID:6587363
- rhp6 (ubiquitin-conjugating enzyme E2 2): sng1- (nucleotide_mutation, Not assayed or wild type, gel electrophoresis) PMID:9710635
- spp1 (DNA primase catalytic subunit Spp1): spp1-14 (unknown, Not assayed or wild type, Electrophoretic mobility shift assay data) PMID:30759238; spp1-4 (unknown, Not assayed or wild type, Electrophoretic mobility shift assay data) PMID:30759238
- spp2 (DNA primase large subunit Spp2): spp2-8 (unknown, Not assayed or wild type, Electrophoretic mobility shift assay data) PMID:30759238
- swi2 (DNA recombination mediator Swi2): swi2- (unknown, Not assayed or wild type, gel electrophoresis) PMID:6587363
- swi5 (protein Swi5): swi5- (unknown, Not assayed or wild type, gel electrophoresis) PMID:6587363
- swi6 (heterochromatin (HP1) family chromodomain protein Swi6): swi6- (unknown, Not assayed or wild type, gel electrophoresis) PMID:6587363

Identifier: FYPO:0003353
Synonyms: normal DNA double-strand break formation at mating-type locus during gene conversion; normal DNA double-strand break formation at mating-type locus during vegetative growth; normal DNA double-strand break formation during gene conversion at mating-type locus; normal DSB formation at mat1; normal DSB formation at mating-type locus; normal DSB formation proximal to mat1
Parent terms: is a normal cellular process during vegetative growth
